# Salivary secretion

Organism: Homo sapiens
Source: miEAA, KEGG mature

microRNAs (911):
hsa-miR-3919, hsa-miR-3190-5p, hsa-miR-504-3p, hsa-miR-4436b-3p, hsa-miR-6124, hsa-miR-6779-5p, hsa-miR-4678, hsa-miR-199a-3p, hsa-miR-6867-3p, hsa-miR-493-3p, hsa-miR-150-5p, hsa-miR-642a-5p, hsa-miR-26a-5p, hsa-miR-616-5p, hsa-miR-520g-3p, hsa-miR-6086, hsa-miR-519d-3p, hsa-miR-3167, hsa-miR-6516-3p, hsa-miR-548h-5p, hsa-miR-548b-5p, hsa-miR-877-5p, hsa-miR-1-3p, hsa-miR-6786-3p, hsa-miR-4643,
hsa-miR-526a-5p, hsa-miR-1250-5p, hsa-miR-1225-3p, hsa-miR-502-3p, hsa-miR-532-3p, hsa-miR-5682, hsa-miR-6826-3p, hsa-miR-548y, hsa-miR-4290, hsa-miR-155-5p, hsa-miR-943, hsa-miR-5579-3p, hsa-miR-186-3p, hsa-miR-130b-3p, hsa-miR-29c-3p, hsa-miR-4642, hsa-miR-1227-3p, hsa-miR-4650-5p, hsa-miR-6073, hsa-miR-6088, hsa-miR-219a-5p, hsa-miR-1909-3p, hsa-miR-6516-5p, hsa-miR-4724-5p, hsa-miR-519e-5p,
hsa-miR-660-3p, hsa-miR-5703, hsa-miR-3926, hsa-miR-495-5p, hsa-miR-6807-5p, hsa-miR-143-3p, hsa-miR-525-5p, hsa-miR-329-5p, hsa-miR-3622a-3p, hsa-miR-3682-5p, hsa-miR-4659a-5p, hsa-miR-6843-3p, hsa-miR-4311, hsa-miR-3129-5p, hsa-miR-96-5p, hsa-miR-4796-3p, hsa-miR-218-1-3p, hsa-miR-19b-1-5p, hsa-miR-4773, hsa-miR-588, hsa-miR-6806-5p, hsa-miR-338-3p, hsa-miR-548as-5p, hsa-miR-301a-3p, hsa-miR-501-3p,
hsa-miR-519b-5p, hsa-miR-586, hsa-miR-129-5p, hsa-miR-134-3p, hsa-miR-124-3p, hsa-miR-5582-3p, hsa-miR-921, hsa-miR-6501-5p, hsa-miR-3680-3p, hsa-miR-7703, hsa-miR-6130, hsa-miR-7154-3p, hsa-miR-4524a-3p, hsa-miR-548x-5p, hsa-miR-548ak, hsa-miR-3658, hsa-miR-3692-3p, hsa-miR-6504-3p, hsa-miR-6804-5p, hsa-miR-423-3p, hsa-miR-6132, hsa-miR-1304-5p, hsa-miR-4662a-3p, hsa-miR-4776-3p, hsa-miR-4688,
hsa-miR-548an, hsa-miR-2116-3p, hsa-miR-6887-5p, hsa-miR-548a-3p, hsa-miR-1266-5p, hsa-miR-4709-3p, hsa-miR-4306, hsa-miR-1296-5p, hsa-miR-1247-3p, hsa-miR-4533, hsa-miR-3190-3p, hsa-miR-6808-5p, hsa-miR-6738-5p, hsa-miR-523-5p, hsa-miR-8054, hsa-miR-4472, hsa-miR-4328, hsa-miR-627-3p, hsa-miR-6817-3p, hsa-miR-155-3p, hsa-miR-4505, hsa-miR-4728-5p, hsa-miR-324-3p, hsa-miR-6835-3p, hsa-miR-6133,
hsa-miR-676-3p, hsa-miR-513a-3p, hsa-miR-1197, hsa-miR-6735-5p, hsa-miR-510-5p, hsa-miR-3925-5p, hsa-miR-365b-5p, hsa-let-7a-5p, hsa-miR-7110-3p, hsa-miR-6084, hsa-miR-664b-3p, hsa-miR-655-3p, hsa-miR-365a-5p, hsa-miR-3944-5p, hsa-miR-501-5p, hsa-miR-449a, hsa-miR-559, hsa-miR-7847-3p, hsa-miR-1915-5p, hsa-miR-3622b-3p, hsa-miR-1275, hsa-miR-185-3p, hsa-miR-381-3p, hsa-miR-6866-3p, hsa-miR-1914-3p,
hsa-miR-548au-3p, hsa-miR-619-3p, hsa-miR-647, hsa-miR-6892-3p, hsa-miR-432-5p, hsa-miR-6842-3p, hsa-miR-6785-5p, hsa-miR-9-5p, hsa-miR-548bb-5p, hsa-miR-3185, hsa-miR-4654, hsa-miR-379-3p, hsa-miR-92b-3p, hsa-miR-548s, hsa-miR-4435, hsa-miR-6888-5p, hsa-miR-204-5p, hsa-miR-4691-5p, hsa-miR-8075, hsa-miR-3160-5p, hsa-miR-188-5p, hsa-miR-300, hsa-miR-520c-5p, hsa-miR-664a-3p, hsa-miR-1301-3p,
hsa-miR-2682-5p, hsa-miR-4270, hsa-miR-940, hsa-miR-449c-5p, hsa-miR-412-3p, hsa-miR-6768-5p, hsa-miR-548i, hsa-miR-1228-3p, hsa-miR-98-5p, hsa-miR-6715b-5p, hsa-miR-6821-5p, hsa-miR-1910-3p, hsa-miR-6734-3p, hsa-miR-7111-5p, hsa-miR-3909, hsa-miR-6827-5p, hsa-miR-3120-3p, hsa-let-7a-2-3p, hsa-miR-579-3p, hsa-miR-25-3p, hsa-miR-4649-5p, hsa-miR-130b-5p, hsa-miR-365a-3p, hsa-miR-5699-3p, hsa-let-7f-5p,
hsa-miR-939-5p, hsa-miR-3609, hsa-miR-1276, hsa-miR-6886-3p, hsa-miR-24-3p, hsa-miR-6780a-3p, hsa-miR-4696, hsa-let-7c-3p, hsa-miR-585-5p, hsa-miR-5787, hsa-miR-4269, hsa-miR-196a-3p, hsa-miR-4668-5p, hsa-miR-3665, hsa-miR-548ay-5p, hsa-miR-6499-3p, hsa-miR-375-3p, hsa-miR-4778-3p, hsa-miR-548w, hsa-miR-4304, hsa-miR-335-5p, hsa-miR-6891-3p, hsa-miR-30a-5p, hsa-miR-548az-3p, hsa-miR-483-3p,
hsa-miR-548ah-5p, hsa-miR-1288-5p, hsa-miR-7113-3p, hsa-miR-4762-5p, hsa-miR-4539, hsa-miR-1268b, hsa-miR-1268a, hsa-miR-6127, hsa-miR-4735-3p, hsa-miR-188-3p, hsa-miR-651-3p, hsa-miR-6753-5p, hsa-miR-6500-3p, hsa-miR-8052, hsa-miR-4295, hsa-miR-6838-3p, hsa-miR-4530, hsa-miR-891b, hsa-miR-1248, hsa-miR-30d-5p, hsa-miR-5011-5p, hsa-miR-4668-3p, hsa-miR-371a-5p, hsa-miR-513c-3p, hsa-miR-6847-3p,
hsa-miR-1261, hsa-miR-302c-3p, hsa-miR-137-3p, hsa-miR-5695, hsa-miR-6809-3p, hsa-miR-3941, hsa-miR-875-3p, hsa-miR-3617-5p, hsa-miR-4538, hsa-miR-330-3p, hsa-miR-659-3p, hsa-miR-199b-3p, hsa-miR-1324, hsa-miR-520f-3p, hsa-miR-1233-5p, hsa-miR-654-3p, hsa-miR-4519, hsa-miR-4318, hsa-miR-3660, hsa-miR-223-5p, hsa-miR-4770, hsa-miR-520e-3p, hsa-miR-184, hsa-miR-1252-3p, hsa-miR-4428,
hsa-miR-449b-5p, hsa-miR-6795-3p, hsa-miR-873-3p, hsa-miR-212-3p, hsa-miR-10a-5p, hsa-miR-34b-5p, hsa-miR-4747-5p, hsa-miR-7111-3p, hsa-miR-644a, hsa-miR-5193, hsa-let-7d-5p, hsa-miR-3943, hsa-miR-6873-3p, hsa-miR-17-3p, hsa-miR-128-3p, hsa-miR-6727-3p, hsa-miR-215-3p, hsa-miR-6515-5p, hsa-miR-4693-3p, hsa-miR-7106-5p, hsa-miR-29a-3p, hsa-miR-187-3p, hsa-miR-6512-3p, hsa-miR-6848-5p, hsa-miR-6743-5p,
hsa-miR-6836-5p, hsa-miR-4284, hsa-miR-4747-3p, hsa-miR-30b-3p, hsa-miR-6747-3p, hsa-miR-4439, hsa-miR-615-3p, hsa-miR-3189-3p, hsa-miR-4310, hsa-miR-1249-5p, hsa-miR-4756-3p, hsa-miR-21-5p, hsa-miR-4635, hsa-miR-508-3p, hsa-miR-4716-5p, hsa-miR-383-3p, hsa-miR-6797-5p, hsa-miR-145-3p, hsa-miR-6749-3p, hsa-miR-29b-3p, hsa-miR-765, hsa-miR-6505-5p, hsa-miR-522-5p, hsa-miR-3714, hsa-miR-19a-5p,
hsa-miR-520a-3p, hsa-miR-143-5p, hsa-miR-4274, hsa-miR-6079, hsa-miR-4446-5p, hsa-miR-15a-5p, hsa-miR-6758-5p, hsa-miR-942-5p, hsa-miR-4423-3p, hsa-miR-4516, hsa-miR-6879-3p, hsa-miR-5696, hsa-miR-512-3p, hsa-miR-4717-5p, hsa-miR-4469, hsa-miR-548aq-5p, hsa-miR-5192, hsa-miR-8055, hsa-miR-6873-5p, hsa-miR-4280, hsa-miR-4715-3p, hsa-miR-3135b, hsa-miR-6773-3p, hsa-miR-181b-5p, hsa-miR-4708-5p,
hsa-miR-4441, hsa-miR-3130-3p, hsa-miR-6734-5p, hsa-miR-1238-3p, hsa-miR-3622a-5p, hsa-miR-6720-5p, hsa-miR-4718, hsa-miR-424-5p, hsa-miR-432-3p, hsa-miR-6752-3p, hsa-miR-4434, hsa-miR-367-3p, hsa-miR-194-3p, hsa-miR-3917, hsa-miR-5004-5p, hsa-miR-3978, hsa-miR-4755-5p, hsa-miR-195-5p, hsa-miR-7156-3p, hsa-miR-6883-5p, hsa-miR-3922-5p, hsa-miR-4711-5p, hsa-miR-27b-5p, hsa-miR-548e-3p, hsa-miR-744-3p,
hsa-miR-890, hsa-miR-4753-5p, hsa-miR-583, hsa-miR-519a-5p, hsa-miR-6878-5p, hsa-miR-19b-2-5p, hsa-miR-4753-3p, hsa-miR-4791, hsa-miR-1277-5p, hsa-miR-5197-3p, hsa-miR-17-5p, hsa-miR-197-3p, hsa-miR-7114-5p, hsa-miR-122b-5p, hsa-miR-939-3p, hsa-miR-1299, hsa-miR-675-5p, hsa-miR-4723-5p, hsa-miR-181a-5p, hsa-miR-648, hsa-miR-515-5p, hsa-miR-6083, hsa-miR-6893-5p, hsa-miR-593-5p, hsa-miR-4287,
hsa-miR-450b-5p, hsa-miR-455-3p, hsa-miR-3184-5p, hsa-miR-570-3p, hsa-miR-6833-5p, hsa-miR-410-3p, hsa-miR-6833-3p, hsa-miR-6729-5p, hsa-miR-6511a-5p, hsa-miR-7-5p, hsa-miR-944, hsa-miR-376a-3p, hsa-miR-548j-5p, hsa-miR-372-5p, hsa-miR-4783-5p, hsa-miR-6825-5p, hsa-miR-4522, hsa-miR-564, hsa-miR-148a-5p, hsa-miR-4433b-3p, hsa-miR-411-3p, hsa-miR-3671, hsa-miR-4671-3p, hsa-miR-548ag, hsa-miR-548f-5p,
hsa-miR-518d-5p, hsa-miR-301b-3p, hsa-miR-1236-3p, hsa-miR-27b-3p, hsa-miR-657, hsa-miR-99a-5p, hsa-miR-431-5p, hsa-miR-6870-5p, hsa-miR-4253, hsa-miR-3650, hsa-miR-2276-5p, hsa-miR-671-5p, hsa-miR-4497, hsa-miR-2355-3p, hsa-miR-4701-5p, hsa-miR-4510, hsa-miR-141-5p, hsa-miR-4465, hsa-miR-3659, hsa-miR-4282, hsa-miR-526b-3p, hsa-miR-3652, hsa-miR-302c-5p, hsa-miR-661, hsa-miR-670-5p,
hsa-miR-654-5p, hsa-miR-6780b-5p, hsa-miR-6765-5p, hsa-miR-1281, hsa-miR-570-5p, hsa-miR-217-5p, hsa-miR-6722-3p, hsa-miR-4803, hsa-miR-6736-3p, hsa-miR-382-5p, hsa-miR-4262, hsa-miR-196b-5p, hsa-miR-4775, hsa-miR-3689a-3p, hsa-miR-5003-5p, hsa-miR-4644, hsa-miR-4423-5p, hsa-miR-1913, hsa-miR-181c-5p, hsa-miR-4699-3p, hsa-miR-4418, hsa-miR-613, hsa-miR-369-3p, hsa-miR-3183, hsa-miR-4511,
hsa-miR-548c-5p, hsa-miR-320b, hsa-miR-4728-3p, hsa-miR-8076, hsa-miR-3973, hsa-miR-206, hsa-miR-373-5p, hsa-miR-518e-5p, hsa-miR-297, hsa-miR-1972, hsa-miR-5010-3p, hsa-miR-877-3p, hsa-miR-6792-5p, hsa-miR-100-5p, hsa-miR-548l, hsa-miR-4713-5p, hsa-miR-6795-5p, hsa-miR-634, hsa-miR-5186, hsa-miR-548ap-5p, hsa-miR-6777-3p, hsa-miR-4526, hsa-miR-548c-3p, hsa-miR-4722-3p, hsa-miR-140-3p,
hsa-miR-3689c, hsa-miR-7845-5p, hsa-miR-19a-3p, hsa-miR-3911, hsa-miR-520g-5p, hsa-miR-6129, hsa-miR-4447, hsa-miR-625-3p, hsa-miR-3148, hsa-miR-494-3p, hsa-miR-33a-5p, hsa-miR-3123, hsa-miR-6509-3p, hsa-miR-4660, hsa-miR-148b-3p, hsa-miR-502-5p, hsa-miR-16-5p, hsa-miR-6757-3p, hsa-miR-590-3p, hsa-miR-493-5p, hsa-miR-6760-5p, hsa-miR-3689b-3p, hsa-miR-3924, hsa-miR-122-5p, hsa-miR-6879-5p,
hsa-miR-373-3p, hsa-miR-3163, hsa-miR-4782-5p, hsa-miR-136-5p, hsa-miR-4793-3p, hsa-miR-506-3p, hsa-miR-653-5p, hsa-miR-1976, hsa-miR-4789-5p, hsa-miR-520d-3p, hsa-miR-6778-3p, hsa-miR-18a-5p, hsa-miR-6128, hsa-miR-548k, hsa-miR-548o-5p, hsa-miR-211-3p, hsa-miR-603, hsa-miR-6875-3p, hsa-miR-448, hsa-miR-339-5p, hsa-miR-520a-5p, hsa-miR-4286, hsa-miR-3180-5p, hsa-miR-4999-5p, hsa-miR-4725-3p,
hsa-miR-1827, hsa-miR-508-5p, hsa-miR-4760-3p, hsa-miR-4697-5p, hsa-miR-196a-5p, hsa-miR-23b-3p, hsa-miR-548au-5p, hsa-miR-1296-3p, hsa-miR-4769-5p, hsa-miR-1290, hsa-miR-190b-5p, hsa-miR-212-5p, hsa-miR-6780a-5p, hsa-miR-371b-5p, hsa-miR-1343-5p, hsa-miR-93-3p, hsa-miR-3667-3p, hsa-miR-20a-5p, hsa-miR-518f-5p, hsa-miR-384, hsa-miR-548ar-5p, hsa-miR-4761-5p, hsa-miR-6848-3p, hsa-miR-32-5p, hsa-miR-5047,
hsa-miR-382-3p, hsa-miR-6512-5p, hsa-miR-5571-5p, hsa-miR-4782-3p, hsa-miR-4768-3p, hsa-miR-4746-3p, hsa-let-7e-5p, hsa-miR-3622b-5p, hsa-miR-374c-5p, hsa-miR-6755-5p, hsa-miR-6778-5p, hsa-miR-520h, hsa-miR-4303, hsa-miR-585-3p, hsa-let-7c-5p, hsa-miR-5706, hsa-miR-548ad-5p, hsa-miR-4514, hsa-miR-4430, hsa-miR-6072, hsa-miR-888-3p, hsa-miR-193b-3p, hsa-miR-3157-3p, hsa-miR-372-3p, hsa-miR-106b-5p,
hsa-miR-4325, hsa-miR-4524b-3p, hsa-miR-6882-5p, hsa-miR-744-5p, hsa-miR-1250-3p, hsa-miR-4488, hsa-miR-4781-3p, hsa-miR-1911-5p, hsa-miR-5697, hsa-miR-6807-3p, hsa-miR-539-5p, hsa-miR-5698, hsa-miR-7705, hsa-miR-5196-5p, hsa-miR-6885-3p, hsa-miR-4714-5p, hsa-miR-6862-5p, hsa-miR-4486, hsa-miR-4733-3p, hsa-miR-5010-5p, hsa-miR-541-3p, hsa-miR-125a-3p, hsa-miR-4455, hsa-miR-4729, hsa-miR-922,
hsa-miR-4695-5p, hsa-miR-6856-5p, hsa-miR-4777-5p, hsa-miR-567, hsa-miR-4707-3p, hsa-miR-1305, hsa-miR-4778-5p, hsa-miR-548d-5p, hsa-miR-371a-3p, hsa-miR-29b-2-5p, hsa-miR-4731-5p, hsa-miR-296-3p, hsa-miR-192-5p, hsa-miR-6852-3p, hsa-miR-340-5p, hsa-miR-6732-3p, hsa-miR-7106-3p, hsa-miR-548a-5p, hsa-miR-641, hsa-miR-548b-3p, hsa-miR-190a-3p, hsa-miR-5088-3p, hsa-miR-4421, hsa-miR-6811-3p, hsa-miR-4723-3p,
hsa-miR-629-3p, hsa-miR-6077, hsa-miR-7851-3p, hsa-miR-550b-2-5p, hsa-miR-498-5p, hsa-miR-4330, hsa-miR-3664-3p, hsa-miR-5006-3p, hsa-miR-376b-3p, hsa-miR-4648, hsa-miR-452-3p, hsa-miR-5187-5p, hsa-miR-3616-3p, hsa-miR-3613-3p, hsa-miR-302d-3p, hsa-miR-7157-5p, hsa-miR-1322, hsa-miR-4525, hsa-miR-1237-5p, hsa-miR-625-5p, hsa-miR-548ar-3p, hsa-miR-6794-5p, hsa-miR-6721-5p, hsa-miR-874-3p, hsa-miR-548aj-5p,
hsa-miR-1537-5p, hsa-miR-4763-3p, hsa-miR-19b-3p, hsa-miR-363-3p, hsa-miR-5194, hsa-miR-4537, hsa-miR-4438, hsa-miR-6832-5p, hsa-miR-6868-3p, hsa-miR-4719, hsa-miR-30c-5p, hsa-miR-6828-5p, hsa-miR-548ab, hsa-miR-22-3p, hsa-miR-33b-5p, hsa-miR-488-5p, hsa-miR-8485, hsa-miR-147a, hsa-miR-26b-5p, hsa-miR-4789-3p, hsa-miR-497-5p, hsa-miR-520b-3p, hsa-miR-146a-5p, hsa-miR-1279, hsa-miR-6514-3p,
hsa-miR-548g-5p, hsa-miR-519d-5p, hsa-miR-18b-5p, hsa-miR-3606-3p, hsa-miR-6846-5p, hsa-miR-548p, hsa-miR-3150b-3p, hsa-miR-106a-3p, hsa-miR-92a-3p, hsa-miR-5692a, hsa-miR-4508, hsa-miR-4768-5p, hsa-miR-6074, hsa-miR-6134, hsa-miR-6798-5p, hsa-miR-486-3p, hsa-miR-5589-5p, hsa-miR-4685-3p, hsa-let-7b-5p, hsa-miR-3910, hsa-miR-203a-3p, hsa-miR-5700, hsa-miR-490-5p, hsa-miR-454-3p, hsa-miR-5590-3p,
hsa-miR-4716-3p, hsa-miR-548aw, hsa-miR-3155a, hsa-miR-3142, hsa-miR-6845-3p, hsa-miR-4433a-3p, hsa-miR-4659b-3p, hsa-miR-4265, hsa-miR-425-3p, hsa-miR-938, hsa-miR-4296, hsa-miR-6867-5p, hsa-miR-7843-5p, hsa-miR-509-5p, hsa-miR-4762-3p, hsa-miR-766-3p, hsa-miR-484, hsa-miR-302a-3p, hsa-miR-3124-3p, hsa-miR-1246, hsa-miR-3155b, hsa-miR-3199, hsa-miR-3187-3p, hsa-miR-548av-5p, hsa-miR-329-3p,
hsa-miR-7109-5p, hsa-miR-6881-3p, hsa-miR-181d-5p, hsa-miR-7151-3p, hsa-miR-186-5p, hsa-miR-548ae-5p, hsa-miR-6766-3p, hsa-miR-3686, hsa-miR-1208, hsa-miR-1297, hsa-miR-4659b-5p, hsa-miR-500a-5p, hsa-miR-142-3p, hsa-miR-3201, hsa-miR-876-5p, hsa-miR-6799-5p, hsa-miR-1272, hsa-miR-4260, hsa-miR-1245b-5p, hsa-miR-122b-3p, hsa-miR-8087, hsa-miR-6823-5p, hsa-miR-130a-3p, hsa-miR-670-3p, hsa-miR-1273h-5p,
hsa-miR-4692, hsa-miR-466, hsa-miR-7107-5p, hsa-miR-4714-3p, hsa-miR-10b-5p, hsa-miR-20b-5p, hsa-miR-324-5p, hsa-miR-2113, hsa-miR-598-3p, hsa-miR-181a-2-3p, hsa-miR-1234-3p, hsa-miR-4252, hsa-miR-1911-3p, hsa-miR-34b-3p, hsa-miR-377-5p, hsa-miR-3685, hsa-miR-507, hsa-miR-767-5p, hsa-miR-9500, hsa-miR-5589-3p, hsa-miR-4480, hsa-miR-1207-5p, hsa-miR-6769b-3p, hsa-miR-3666, hsa-miR-7977,
hsa-miR-3619-3p, hsa-miR-7112-3p, hsa-miR-4632-5p, hsa-miR-5089-3p, hsa-miR-1468-3p, hsa-miR-4518, hsa-miR-5196-3p, hsa-miR-6783-5p, hsa-miR-3689d, hsa-miR-211-5p, hsa-miR-6832-3p, hsa-miR-205-5p, hsa-miR-6754-5p, hsa-miR-190a-5p, hsa-miR-1205, hsa-miR-323a-5p, hsa-miR-2277-3p, hsa-miR-21-3p, hsa-miR-4802-3p, hsa-miR-142-5p, hsa-miR-5580-3p, hsa-miR-6871-3p, hsa-miR-935, hsa-miR-4710, hsa-miR-6880-5p,
hsa-miR-509-3-5p, hsa-miR-7855-5p, hsa-miR-4680-5p, hsa-miR-218-5p, hsa-miR-3136-5p, hsa-miR-4755-3p, hsa-miR-149-3p, hsa-miR-6851-5p, hsa-miR-6792-3p, hsa-miR-4659a-3p, hsa-miR-4793-5p, hsa-miR-203a-5p, hsa-miR-146a-3p, hsa-miR-7158-3p, hsa-miR-4736, hsa-miR-718, hsa-miR-302b-3p, hsa-miR-574-5p, hsa-miR-4784, hsa-miR-3606-5p, hsa-miR-6847-5p, hsa-miR-6849-3p, hsa-miR-4271, hsa-miR-595, hsa-miR-4540,
hsa-miR-3177-3p, hsa-miR-93-5p, hsa-miR-331-3p, hsa-miR-6771-5p, hsa-miR-362-3p, hsa-miR-5590-5p, hsa-miR-1193, hsa-miR-4322, hsa-miR-423-5p, hsa-miR-6841-3p, hsa-miR-516b-5p, hsa-miR-34a-5p, hsa-miR-4436b-5p, hsa-miR-320a-3p, hsa-miR-4445-5p, hsa-miR-302f, hsa-miR-548ba, hsa-miR-589-3p, hsa-miR-513b-3p, hsa-miR-4665-5p, hsa-miR-4453, hsa-miR-1226-3p, hsa-miR-6728-5p, hsa-miR-1253, hsa-miR-7856-5p,
hsa-miR-548ai, hsa-miR-34c-5p, hsa-miR-557, hsa-miR-367-5p, hsa-miR-548f-3p, hsa-miR-4257, hsa-miR-520c-3p, hsa-miR-3171, hsa-miR-4742-3p, hsa-miR-607, hsa-miR-636, hsa-let-7g-3p, hsa-miR-302e, hsa-miR-106a-5p, hsa-miR-3614-5p, hsa-miR-6760-3p, hsa-miR-500b-3p, hsa-miR-219b-5p, hsa-miR-760, hsa-miR-18a-3p, hsa-miR-519c-5p, hsa-miR-505-3p, hsa-miR-4448, hsa-miR-214-5p, hsa-miR-411-5p,
hsa-miR-185-5p, hsa-miR-941, hsa-miR-4639-5p, hsa-miR-6890-3p, hsa-miR-15b-5p, hsa-miR-548am-5p, hsa-miR-182-5p, hsa-miR-4656, hsa-miR-4466, hsa-miR-511-3p, hsa-miR-2467-3p
